Gene set: TNK1
Organism: Homo sapiens
Source: Harmonizome dataset Kinase Library Tyrosine Kinome Atlas
Set type: kinase
Association: substrate-kinase associations from high-thorughput and low-thoroughput phosphoproteomics data
Measurement: protein expression by mass spectrometry
tyrosine kinase, non-receptor, 1. The protein encoded by this gene belongs to the tyrosine protein kinase family. Tyrosine protein kinases are important regulators of intracellular signal transduction pathways, mediating cellular proliferation, survival, and development. This gene is highly expressed in fetal tissues and at lower levels in few adult tissues, thus may function in signaling pathways utilized broadly during fetal development, and more selectively in adult tissues. It plays a negative regulatory role in the Ras-Raf1-MAPK pathway, and knockout mice have been shown to develop spontaneous tumors, suggesting a role as a tumor suppressor gene. Alternatively spliced transcript variants encoding different isoforms have been found for this gene. [provided by RefSeq, Oct 2011] (NCBI Entrez Gene Database, 8711)

Genes (100):
POLR1G TNK1 PTPRS PADI2 WWP2 PLPPR4 NAXE FCHO1 MGP WIPF2 H3C1 PPP1CA NAV1 PSMA8 NDUFB10 ORAI1 HDAC2 GRAMD4 ATP7A SH2D3C UNG TNNI3 ATP5PD INPP4B NOLC1
STRBP DMWD PDLIM7 MACROD1 SLC7A6 DCTN4 PRPS1 TPX2 TENM3 GNL1 IRF1 ETFB RFTN1 CASC3 LIX1L TRIP12 GTF2IRD2B COX6C FBXO11 SYNPO2 RHOU HMGB1 HMGB2 DAZAP2 SIN3A
TIMM44 PRMT1 PRPS2 RPS3 RBM47 SERINC5 CKS1B KMT5A RPS21 YBX3 HYCC2 YBX1 RAB5B RAB5A MND1 EGR1 WASHC2C WASHC2A SPECC1 PPP1R14B FAM167A SNX17 LMTK2 PHLDB3 ZNF639
NCAPD2 PLCB3 RNPS1 TMF1 FOXP3 RERE DNAJC2 PLEKHG2 RPL8 RALGPS2 FKBP10 FZD2 KIF20A SLC35B3 GH1 IGF2BP2 PTTG1IP LRP1 MTCL2 RANBP2 RGPD3 RGPD4 RGPD1 TRA2A TERB1
